Organism: Homo sapiens
Source: Harmonizome dataset PFOCR Pathway Figure Associations 2024
Set type: pathway
Association: protein-pathway associations extracted from figures in published literature
Measurement: association by literature curation

Genes (15):
FLNA, CTNNB1, ACTB, USP9X, TSC1, RPS6, EIF4E, FGF5, TSC2, WIF1, INTS6L, SUMF1, CDH1, IDS, RPS6KA6

Gene set: PMC10604135__F6
Mutated proteins in four patients colored with red, green, cyan, and brown with arrangements of their roles on Wnt and mTOR signaling pathways (Pathway Figure Optical Character Recognition, )
Study: PMC10604135
Link: https://pfocr.wikipathways.org/figures/PMC10604135__F6.html
